Gene set: abnormal igg1 level
Species: Mus musculus (genes given as human orthologs)
Database: Harmonizome dataset MPO Gene-Phenotype Associations
Description: deviation from the normal levels of immunoglobulin class G1 level (Mammalian Phenotype Ontology, MP_0020175)
Link: http://www.informatics.jax.org/searches/Phat.cgi?id=MP:0020175
Set type: phenotype
Association: gene-phenotype associations from phenotyping studies of knockout mice
Measurement: association by various assays depending on phenotype

Genes (180):
ADCY9, AICDA, AKAP13, AMPD3, ARID3A, ASH1L, ATP11C, BACH2, BATF, BCL6, BHLHE40, BIRC3, BMAL1, BTLA, C3AR1, CABIN1, CACNB4, CARD11, CCL13, CCR4, CCR5, CCR7, CD19, CD22, CD274,
CD28, CD36, CD37, CD40, CD40LG, CD79A, CD79B, CD81, CD83, CDKN1A, CHD7, CR2, CYLD, DBNL, DLK1, DLL1, DUSP4, FAS, FASLG, FCER1G, FCER2, FCGR2B, FCMR, FCRLA, FCRLB,
FLG, FLI1, FNIP1, FOXP3, FPR2, GABPB2, GADD45A, GAP43, GCNT3, GIMAP1-GIMAP5, GPR132, HLA-DOA, HLA-DQB1, HOXC4, HRH4, ICOS, ICOSLG, IFNAR2, IFNG, IFT38, IGHG1, IGHM, IGLL1, IKZF3, IL10,
IL13, IL13RA1, IL17A, IL2, IL21, IL21R, IL2RA, IL2RB, IL4, IL4R, IL5RA, IL6ST, IRF4, ITFG2, ITPKB, JAK1, KDM8, LAIR1, LAT, LAX1, LCK, LTA, LTB, LYN, MAP3K8,
MAP4K3, MAP4K5, MAVS, MIR150, MIR155, MSH2, MYBL1, MYD88, NEDD4, NFATC1, NFATC2, NFIL3, NFKB1, NFKB2, NFKBIA, NFKBID, NFKBIE, NHEJ1, NLRP10, NUP98, PIK3CD, PKN1, POLQ, POU2AF1, POU2F2,
PPIA, PRKCD, PRKD2, PRMT8, PRPSAP2, PSTPIP2, PTGS2, PTPN22, PVR, RASGRP3, REL, RELA, RETNLB, RFX5, RGS13, RIF1, RNF128, RNF168, RNF8, RSAD2, RUVBL2, SASH3, SDC1, SEMA4B, SH2D1A,
SH2D3C, SH3BP2, SIAE, SNX5, SPIB, SPNS2, SPPL2A, STAT6, SYK, TANK, TCIRG1, TLR7, TLR8, TNF, TNFRSF13B, TNFRSF13C, TNFRSF1A, TNFRSF21, TNFSF10, TNFSF13, TNIP1, TRAF3IP2, TRAF5, TYK2, UXS1,
VAV1, VAV2, ZAP70, ZC3H12A, ZEB1
